# negative regulation of mitotic spindle elongation

Organism: Caenorhabditis elegans
Source: Gene Ontology annotations
Aspect: biological process
Evidence codes: IMP mutant phenotype

Any process that stops, prevents or reduces the frequency, rate or extent of mitotic spindle elongation.

Genes annotated directly (2):
- bmk-1 (Kinesin-like protein): involved in, IMP PMID:17580072
- efa-6 (Exchange factor for Arf-6): involved in, IMP PMID:21076413

Identifier: GO:1902845
Synonyms: down regulation of mitotic spindle elongation; down regulation of spindle elongation during mitosis; down-regulation of mitotic spindle elongation; down-regulation of spindle elongation during mitosis; downregulation of mitotic spindle elongation; downregulation of spindle elongation during mitosis
Parent terms: is a negative regulation of cell cycle process; is a regulation of mitotic spindle elongation
Regulates: negatively regulates mitotic spindle elongation
